# MP_DECREASED_MUSCLE_GLYCOGEN_LEVEL

Organism: Mus musculus
Source: MSigDB 2026.2.Mm, Mammalian Phenotype Ontology

less than the normal concentration of a readily converted carbohydrate reserve in any muscle tissue

Members (18):
- Cd36 (CD36 molecule)
- Prkaa2 (protein kinase, AMP-activated, alpha 2 catalytic subunit)
- Prkab2 (protein kinase, AMP-activated, beta 2 non-catalytic subunit)
- Rps6ka3 (ribosomal protein S6 kinase A3)
- Prkag3 (protein kinase, AMP-activated, gamma 3 non-catalytic subunit)
- Ppp1r3c (protein phosphatase 1, regulatory subunit 3C)
- Plin5 (perilipin 5)
- Slc2a4 (solute carrier family 2 (facilitated glucose transporter), member 4)
- Lipe (lipase E, hormone sensitive type)
- Adra1b (adrenergic receptor, alpha 1b)
- Irs2 (insulin receptor substrate 2)
- Gys1 (glycogen synthase 1, muscle)
- Acta1 (actin alpha 1, skeletal muscle)
- Ccr5 (C-C motif chemokine receptor 5)
- Gbe1 (1,4-alpha-glucan branching enzyme 1)
- Samd4 (sterile alpha motif domain containing 4)
- Twist2 (twist basic helix-loop-helix transcription factor 2)
- Ppp1r3a (protein phosphatase 1, regulatory subunit 3A)

Exact source: MP:0031615
